Seh1-associated complex
Bos taurus, Gene Ontology annotations

A GTPase-activating protein (GAP) complex that regulates TORC1 signaling by interacting with the Rag GTPase. In S. cerevisiae the complex contains Seh1p, Sec13p, Npr2p, Npr3p, Iml1p, Mtc5p, Rtc1p, and Sea4p.

Identifier: GO:0035859
Synonyms: GATOR complex; SEA complex
Parent terms: is a protein-containing complex
Child terms with annotated genes: GATOR2 complex (6); GATOR1 complex (4)
Aspect: cellular component
Evidence codes: IBA biological aspect of ancestor; IEA electronic annotation

Genes annotated directly (2):
- SEH1L (SEH1 like nucleoporin): part of, IBA
- WDR59 (WD repeat domain 59): part of, IEA

Further genes annotated to more specific terms (8):
DEPDC5, RRAGA, NPRL3, SEC13, CASTOR1, WDR24, NPRL2, MIOS
